Relations of Homo sapiens FAM156A in curated interaction databases, through Pathway Commons

FAM156A interacts with ATRIP (IntAct/BioGRID) [PMID 25416956]; CRACR2A (IntAct/BioGRID) [PMID 32296183]; GADD45G (IntAct/BioGRID) [PMID 32296183]; HNRNPH1 (BioGRID) [PMID 26760575]; MAGEA11 (IntAct/BioGRID/HPRD) [PMID 16189514]; SAT1 (IntAct/BioGRID) [PMID 25416956]; TEX11 (IntAct/BioGRID) [PMID 25416956]; TFIP11 (IntAct/BioGRID) [PMID 25416956].